Organism: Xenopus tropicalis
Source: Alliance of Genome Resources disease annotations
Evidence codes: IEA electronic annotation

Associated genes (1):
- tmem63c (transmembrane protein 63C): implicated via orthology, IEA based on TMEM63C (Hsa)

Disease: hereditary spastic paraplegia 87
A hereditary spastic paraplegia characterized by infantile or early childhood onset of lower limb spasticity that has material basis in homozygous or compound heterozygous mutation in the TMEM63C gene on chromosome 14q24.3.
Identifier: DOID:0070456
Synonyms: autosomal recessive spastic paraplegia 87; SPG87
Parent terms: is a autosomal recessive disease; is a hereditary spastic paraplegia
